agnathia-otocephaly complex
Rattus norvegicus, Rat Genome Database disease ontology annotations

A physical disorder characterized by mandibular hypoplasia or agnathia, ventromedial auricular malposition (melotia) and/or auricular fusion (synotia), and microstomia with oroglossal hypoplasia or aglossia. Holoprosencephaly is the most commonly identified association, but skeletal, genitourinary and cardiovascular anomalies and situs inversus have been reported.

Identifier: DOID:0060341
Synonyms: agnathia-holoprosencephaly; agnathia-holoprosencephaly-situs inversus syndrome; AGOTC; dysgnathia complex; dysgnathia complex, agnathia-holoprosencephaly; otocephaly
Parent terms: is a physical disorder; is a holoprosencephaly; is a Jaw Abnormalities
Evidence codes: ISO sequence orthology; ISS sequence or structural similarity

Genes annotated directly (3):
- Prrx1 (paired related homeobox 1): ISO from OMIM; ISO from CTD PMID:23444262; ISO from ClinVar PMID:25741868
- Trappc10 (trafficking protein particle complex subunit 10): ISS from MouseDO
- Foxh1 (forkhead box H1): ISS from MouseDO
